Transcription factor: ZNF2 (zinc finger protein 2)
Species: Homo sapiens
Database: ChEA3 tissue library, breast
Content: genes co-expressed with the factor in samples of this tissue

Co-expressed genes (300):
RPS26P24 MRRFP1 CH17-262O2.1 RP11-459O16.7 USP17L4 LCN15 AC243756.1 RP1-140J1.4 GRAMD4P4 USP9YP3 HPCA ALPI ZNF347 OR1L1 KCNN2 C1QL1P1 OTX2 OR10G6 INGX RP11-15G8.1 ISLR2 TBCCD1 PNPT1 WDR93 RP11-321E2.5
SRGAP3 TRPM6 AP001331.1 AC083862.6 PRR25 MOGAT3 PDCD6IPP2 ZNF788P AC093106.4 HYDIN MTRF1 PRMT8 GLDCP1 KRT125P YBX1P7 ZNF366 SYT5 ZBTB8A RP11-552J9.9 RP13-88F20.1 MIXL1 NPHP1 FAM166AP5 ACSM5P1 NMNAT1P5
RP11-147I11.1 RP11-154P18.2 GRM4 MYBPC2 CTB-50L17.14 HMGN1P32 CHMP4A SCTR ZWILCH RP11-814M22.2 POM121L2 OR1B1 AL354828.2 PHF7 KRT8P31 SOX1 C16orf78 RP11-285M22.2 AC004062.2 OR4L1 AKR1B10P2 KRT18P58 HYDIN2 MROH2B CT47B1
TP53AIP1 RP11-552J9.1 PPP1R10P1 CTD-2319I12.9 RP11-178C3.7 STEEP1 UPB1 KRTAP9-9 PPP3R2 CDHR4 RPS26P56 SSU72L5 BX004987.1 AJAP1 BP-2168N6.1 RP4-614C10.5 MAGEB6B DGKK NPBWR1 TRIM80P RP11-564H18.1 RP11-504E21.1 OR52I2 CIR1P3 RP5-967N21.2
TAAR3P ART2BP CTD-2616J11.15 RP11-527L4.9 MTND5P8 KRTAP9-4 CCDC62 KCND3 RP11-10F11.4 XCL2 RP1-154J13.2 RP4-666O22.3 OR5T1 RP11-404K5.3 TBC1D21 CTD-2028E8.1 KNOP1P3 RP11-583F24.3 OR1L3 SIGLEC26P VN1R67P TAS2R16 RP1-192P9.1 RP11-440D17.2 RP11-492O8.1
RP11-215C7.3 MTND4P3 VN1R70P MTND4P10 OR1Q1 RP11-270M14.1 RP11-552J9.11 CLDN25 MROH5 RP11-18M17.1 RP1-232L24.5 UQCRHP4 IGHV3-76 CTD-2194F4.2 IGKV2-38 KIF17 PPIAL4E H2AC11 TMPPE RP11-38O23.7 PA2G4P1 OR9I1 CTB-179I1.3 AC079112.1 KRTAP5-3
COX6CP3 AC010975.2 IGKV2-19 RP11-165D20.1 PIGQP1 CDRT15P14 OR4F28P COX6CP11 AF254982.2 OR6C74 TAS2R9 GLB1L2 KRT8P50 RP11-769N21.2 IGKV3OR2-5 AC068287.1 KRTAP4-4 GAPDHS OR10R1P SFTPA3P OR5BB1P NDUFB4P5 RP11-583F24.4 GS1-542M4.3 RP11-407A16.1
IGKV2D-38 RP1-20N18.4 FAM47B RP11-305E17.4 SPACA7 CA6 BDH2P1 RP13-147D17.1 AF213884.1 RP11-77H9.1 HMGN1P28 RP11-464I4.1 KRT18P54 LINC00265-2P IGLVIV-53 PKMP4 PPP2R2DP1 LAPTM4BP1 APOBEC1 FAM90A23 RP11-541M12.3 SOX6 RP11-125A15.3 HNRNPFP1 AC006548.26
PEX12P1 AC004006.2 CH507-216K13.1 RPS3P2 DEFB118 OR51E2 RPL7P31 ZNF75BP RNF222 TRIM51BP OVOL2 LYARP1 RP11-498E11.2 AL354828.1 NKAIN1P1 RP11-28O3.1 RP11-159H20.3 TAS2R8 S100PBP UBE2NP1 RP11-255A11.4 HADHAP1 RP11-266L9.1 CEP43 MEIOC
AC016894.1 TRAV3 CA10 NPIPB7 WNT4 URAD MTND5P35 VAX1 TOP3BP1 RP11-10O17.1 PCDHGA6 ARHGAP25 AC087762.1 RP11-344N17.15 OR2T7 MSRB1P1 RP11-747H12.1 EIF1AY CNN2P7 RP11-471G13.2 EXOC5P1 SAG CTD-2522B17.8 CBL RPS3AP3
QTRT1 C2orf69P1 RP11-384B12.3 RP11-375N15.1 KRT16P4 KRTAP10-1 RP11-93M12.1 KRTAP11-1 RP3-355L5.3 VN1R5 NOS1 OR2T4 EEF1DP6 SLC25A38P1 CATIP FER1L5 FAM47E RP11-206F17.2 SPATA31B1P IGHV3-33-2 GXYLT1P4 SPAG11A SRD5A1P1 RP13-130D24.1 FAIM
C11orf40 IGHVIII-76-1 USP49 SLC9B1P1 GHC-602D8.2 CT47A11 CCNJP1 ABHD17AP6 PRDX4P1 SLC15A5 PCOTH HMGB1P18 AQP7P5 NOS2P3 RP1-296G17.3 CTD-2571L23.9 AC007389.2 RP11-571M6.15 IGKV2-18 RP11-6K23.1 NDUFA12P1 SNX18P8 AC003958.1 KRT41P TCF23
